Organism: Homo sapiens
Source: Enrichr library DisGeNET
Set type: genes associated with a disease
Resource: https://www.disgenet.org

Genes (47):
- ACTA2 (actin alpha 2, smooth muscle)
- AHSA1 (activator of HSP90 ATPase activity 1)
- AIMP2 (aminoacyl tRNA synthetase complex interacting multifunctional protein 2)
- ATL1 (atlastin GTPase 1)
- BOP1 (BOP1 ribosomal biogenesis factor)
- CCT7 (chaperonin containing TCP1 subunit 7)
- CRK (CRK proto-oncogene, adaptor protein)
- DDR2 (discoidin domain receptor tyrosine kinase 2)
- DUXA (double homeobox A)
- EBF2 (EBF transcription factor 2)
- EGF (epidermal growth factor)
- EGFR (epidermal growth factor receptor)
- EIF3E (eukaryotic translation initiation factor 3 subunit E)
- EPDR1 (ependymin related 1)
- FGF2 (fibroblast growth factor 2)
- GAPDH (glyceraldehyde-3-phosphate dehydrogenase)
- GRAP2 (GRB2 related adaptor protein 2)
- HFE (homeostatic iron regulator)
- HLA-DRB1 (major histocompatibility complex, class II, DR beta 1)
- IL1A (interleukin 1 alpha)
- IL1B (interleukin 1 beta)
- ITGA11 (integrin subunit alpha 11)
- KLF6 (KLF transcription factor 6)
- LINC01592 (long independently transcribed non-coding RNA 1592)
- MAPK1 (mitogen-activated protein kinase 1)
- MAPK14 (mitogen-activated protein kinase 14)
- MB (myoglobin)
- MMP14 (matrix metallopeptidase 14)
- MMP2 (matrix metallopeptidase 2)
- NEDD4 (NEDD4 E3 ubiquitin protein ligase)
- POLDIP2 (DNA polymerase delta interacting protein 2)
- POSTN (periostin)
- RAB31 (RAB31, member RAS oncogene family)
- RNF19A (ring finger protein 19A, RBR E3 ubiquitin protein ligase)
- RNR2 (RNA, ribosomal 45S cluster 2)
- SFRP4 (secreted frizzled related protein 4)
- SMN1 (survival of motor neuron 1, telomeric)
- SMN2 (survival of motor neuron 2, centromeric)
- SQSTM1 (sequestosome 1)
- TGFA (transforming growth factor alpha)
- TGFB1 (transforming growth factor beta 1)
- TGFB2 (transforming growth factor beta 2)
- THY1 (Thy-1 cell surface antigen)
- TIMP2 (TIMP metallopeptidase inhibitor 2)
- WNT2 (Wnt family member 2)
- YAP1 (Yes1 associated transcriptional regulator)
- ZC3H12D (zinc finger CCCH-type containing 12D)

Gene set: Dupuytren Contracture
